GO term: mannosylphosphate transferase activity
Species: Candida tropicalis MYA-3404
Database: Gene Ontology annotations
Description: Catalysis of the reaction: GDP-alpha-D-mannose + n {[alpha-D-Man-(1->2)-alpha-D-Man-(1->2)]-alpha-D-Man-(1->6)}60-(Man9GlcNAc2-[protein] = phosphorylated {[alpha-D-Man-(1->2)-alpha-D-Man-(1->2)]-alpha-D-Man-(1->6)}60-(Man9GlcNAc2-[protein] + n GMP + n H+ or GDP-alpha-D-mannose + alpha-D-Man-(1->3)-alpha-D-Man-(1->3)-alpha-D-Man-(1->2)-alpha-D-Man-(1->2)-alpha-D-Man-3-O-(Ser/Thr)-[protein] = alpha-D-Man-(1->3)-alpha-D-Man-(1->3)-[alpha-D-Man-6P-]-alpha-D-Man-(1->2)-alpha-D-Man-(1->2)-alpha-D-Man-3-O-(Ser/Thr)-[protein] + GMP + H+.
Identifier: GO:0000031
Parent terms: is a hexosyltransferase activity
Aspect: molecular function
Evidence codes: IEA electronic annotation

Genes annotated directly (3):
- KTR2 (mannosyltransferase): enables, IEA
- KTR4 (putative mannosyltransferase): enables, IEA
- MNT3 (Mnt3p): enables, IEA
